# Leukotriene C4 Synthase Deficiency

Organism: Homo sapiens
Source: Rat Genome Database disease ontology annotations
Evidence codes: EXP inferred from experiment; IAGP association of genotype and phenotype

Genes annotated directly (1):
- LTC4S (leukotriene C4 synthase): EXP from CTD; IAGP from OMIM

Identifier: DOID:9002023
Synonyms: HYPOTONIA-FAILURE TO THRIVE-MICROCEPHALY SYNDROME; LTC4 Synthase Deficiency
Parent terms: is a inherited metabolic disorder
